# regulation of phosphatidylinositol 3-kinase/protein kinase B signal transduction

Organism: Caenorhabditis elegans
Source: Gene Ontology annotations
Aspect: biological process
Evidence codes: IBA biological aspect of ancestor

Any process that modulates the frequency, rate or extent of phosphatidylinositol 3-kinase/protein kinase B signal transduction.

Genes annotated directly (2):
- inpp-4B (PH domain-containing protein): involved in, IBA
- daf-18 (Phosphatidylinositol 3,4,5-trisphosphate 3-phosphatase and dual-specificity protein phosphatase daf-18): involved in, IBA

Further genes annotated to more specific terms (5):
sorf-1, rict-1, daf-2, lin-18, ddr-2

Identifier: GO:0051896
Synonyms: regulation of phosphatidylinositol 3-kinase signaling/protein kinase B signal transduction; regulation of PI3K-PKB/Akt pathway; regulation of PI3K/Akt signal transduction; regulation of PI3K/PKB signal transduction
Parent terms: is a regulation of intracellular signal transduction
Regulates: regulates phosphatidylinositol 3-kinase/protein kinase B signal transduction
Child terms with annotated genes: positive regulation of phosphatidylinositol 3-kinase/protein kinase B signal transduction (4); negative regulation of phosphatidylinositol 3-kinase/protein kinase B signal transduction (1)
